Set: GOBP_SHORT_CHAIN_FATTY_ACID_METABOLIC_PROCESS
Species: Homo sapiens
Database: MSigDB 2026.2.Hs, GO biological process
Description: short-chain fatty acid metabolic process
Exact source: GO:0046459

Members (13):
ACOT4, PCCA, ACSM1, ACADS, ACSS1, CES1, CRAT, MCEE, PCCB, OXSM, ACSS2, PHYH, ACOT9
